Organism: Homo sapiens
Source: Harmonizome dataset WikiPathways Pathways 2024
Set type: pathway
Association: protein-pathway associations from curated pathways
Measurement: association by literature curation

Genes (31):
- AHCTF1 (AT-hook containing transcription factor 1)
- ATAD2 (ATPase family AAA domain containing 2)
- BRIX1 (biogenesis of ribosomes BRX1)
- CACYBP (calcyclin binding protein)
- CD48 (CD48 molecule)
- CEBPZ (CCAAT enhancer binding protein zeta)
- CHTF18 (chromosome transmission fidelity factor 18)
- CHTF8 (chromosome transmission fidelity factor 8)
- COL9A1 (collagen type IX alpha 1 chain)
- COL9A3 (collagen type IX alpha 3 chain)
- CTNNB1 (catenin beta 1)
- DSCC1 (DNA replication and sister chromatid cohesion 1)
- EGFR (epidermal growth factor receptor)
- FAM91A1 (family with sequence similarity 91 member A1)
- FANCI (FA complementation group I)
- LBR (lamin B receptor)
- LMNB2 (lamin B2)
- MTDH (metadherin)
- MYC (MYC proto-oncogene, bHLH transcription factor)
- OTUD5 (OTU deubiquitinase 5)
- PLAC8 (placenta associated 8)
- RAD17 (RAD17 checkpoint clamp loader component)
- RFC3 (replication factor C subunit 3)
- RFC4 (replication factor C subunit 4)
- RNF144B (ring finger protein 144B)
- S100A6 (S100 calcium binding protein A6)
- SNURF (SNRPN upstream open reading frame)
- TOP2A (DNA topoisomerase II alpha)
- TP53 (tumor protein p53)
- UBE2C (ubiquitin conjugating enzyme E2 C)
- UBE2T (ubiquitin conjugating enzyme E2 T)

Gene set: Gastric cancer network 2
Link: https://www.wikipathways.org/pathways/WP2363.html
